GO term: peroxisome-endoplasmic reticulum membrane tether activity
Species: Drosophila melanogaster
Database: Gene Ontology annotations
Description: The binding activity of a molecule that brings together a peroxisome membrane and an ER membrane, either via membrane lipid binding or by interacting with a membrane protein.
Identifier: GO:0160229
Parent terms: is a endoplasmic reticulum-organelle membrane tether activity
Aspect: molecular function
Evidence codes: IMP mutant phenotype

Genes annotated directly (2):
- CG8814 (uncharacterized protein): enables, IMP (has input Vap33) PMID:39271061
- Vap33 (VAMP-associated protein 33kDa): enables, IMP (has input CG8814) PMID:39271061
